Transcription factor: ZNF527 (zinc finger protein 527)
Species: Homo sapiens
Database: ChEA3, GTEx co-expression library
Content: the 300 genes whose expression follows the factor's most closely across GTEx samples

Co-expressed genes (300):
TIGD7, ZNF790, ZNF17, ZNF181, ZNF197, GIN1, ZNF566, ZNF283, CASP8AP2, ZNF491, ZNF354C, ZNF568, ZNF132, ZSCAN21, ZNF585A, ZNF582, RFXAP, ZNF420, ARL14EP, ICE1, ZNF879, ANKRD26, ZNF594, DET1, ZNF225,
ZNF253, OSGEPL1, ZNF614, ZNF70, PRIMPOL, METTL15, LIPT1, ZNF501, NEK9, MTERF3, ZNF234, ZFP37, WDCP, ZNF322, ZNF112, ZSCAN20, FAM133B, GPALPP1, TSTD2, ZNF84, ZNF502, TYW3, ZNF639, ZKSCAN8P1, ZNF175,
ZNF510, ZNF347, ZCCHC4, ZNF45, ZNF235, FAM185A, ZNF620, ZNF583, ALKBH8, TTC33, ZSCAN26, RAB30-DT, GTPBP10, TTF1, ZNF337-AS1, ZNF615, MTX3, PCGF6, GNPDA2, ERCC6L2, HMGN3-AS1, ZXDA, THAP6, ASNSD1, ZFP82,
YAE1, ZNF567-DT, CLCC1, LRCH3, VEZT, ZNF891, UBE3A, TRIM32, TEFM, TRMT61B, ZNF507, ZBED8, ZNF32-AS2, MISO1, DNAJC24, ZNF302, TRMT13, ANAPC10, GCFC2, RPRD2, DNAAF10, FAM227B, TBCE, THAP1, COPS2,
EEF1AKMT1, PURA, ZNF644, ZSCAN23, BIVM, KLHDC1, POLK, TBC1D19, ZNF227, ZNF626, MBTPS2, ZNF383, FERRY3, SPIN3, ZNF221, SP4, ZSCAN12, OTUD6B, HELQ, RBM41, ZFP30, PYGO1, TTC21B, KRIT1, CMIP,
ZNF772, ZBTB26, LATS1, PTCD2, DCAF17, ZNF41, TSTD3P, PCDHGA6, ICE2, IMMP2L, HEMK2, SMAD4, CDPF1, ZNF549, ZNF674, TAS2R14, ZNF146, ZNF585B, KRR1, DDX19A, ZNF565, ZNF660, KIAA1586, MLH3, ZNF461,
SNRNP48, ZSCAN30, ZNF286A, PAXIP1-AS2, ZNF480, TAS2R19, BAZ1B, METAP1D, USP45, SPIN2B, TIMM44, TSEN2, CUL5, UTP14C, ZFP2, ZNF214, ZNG1B, RIOK2, MTCP1, RDH14, ELP2, ZNF71, CAPN7, WBP4, EPC2,
SHPRH, ZNF542P, MRPS31, HCG11, LYSMD1, MNAT1, ZNF567, MTREX, U2SURP, PRORSD1P, UTP23, GEMIN2, MCPH1, CDC5L, ZNF665, ZNF623, VAMP8, WDR89, UBR1, NARS2, MBD5, MAPDA, CFAP418, HIKESHI, RBM12B,
ZNF569, GFOD3P, CNOT4, KBTBD3, UQCC6, ARMC1, RWDD1, MRS2, ZNF280D, SNHG21, ZBED8L, ZNF268, ZBTB38, RMP64, DPH6, CCDC127, ZNF573, ZIK1, MIR4458HG, DIP2C, MRPL1, AP1B1, ZNF285, COQ7, ABCB10,
PEX12, NTAQ1, VEZF1, LARP7, PPIG, ERCC6L2-AS1, RALGAPA1P1, ZNF148, LIMK2, MTNAP1, RBM18, ZNF485, PCDHGB3, CFL2, RRN3, CCNB1IP1, FAN1, CWC22, UBXN2A, SGCB, HDX, SLC25A46, SATL1, KAT6B, PRKRA,
COQ6, RSL24D1, ZNF880, GNB2, ORC3, BOD1, SDAD1P1, ZNF780B, PCDHGA1, ZFX, CEP120, ZNF790-AS1, DPH5, USP16, SMIM8, TIMM23B, ZNF337, CAPG, GTF2IRD2B, POT1, NAA30, PGBD1, OBI1, GPATCH8, ABRAXAS1,
ZC3HC1, CHM, F11R, DDX50, KRABD2, MAP4K3, MAP3K20, ZNF260, TRAPPC11, ZNF32, GTPBP8, ERCC8, ZNF484, METTL16, TRAPPC2B, HMG20A, UFSP2, AIMP1, KLHL20, SSPN, DMD, PABPC5, TDRD3, FAM20B, NUBPL
